Vascular Inflammation MP:0001864
Mus musculus, Enrichr library MGI Mammalian Phenotype Level 4 2024

Set type: genes associated with a phenotype
Resource: http://www.informatics.jax.org/

Genes (10):
Bcl2l11, Fas, Fcgr2b, Gpx7, Il2, Ptpn22, Tnip1, Trex1, Trp53, Tusc2
